RBMXL1 (Homo sapiens): relations recorded in curated interaction databases

RBMXL1 interacts with AKAP5 (IntAct/BioGRID) [PMID 26496610]; AKR7L (BioGRID) [PMID 33961781]; ANAPC15 (BioGRID) [PMID 33961781]; ANKRD50 (BioGRID) [PMID 33961781]; ANLN (BioGRID) [PMID 31586073]; APOBEC3D (IntAct/BioGRID) [PMID 28514442, 33961781]; APOOL (BioGRID) [PMID 33961781]; BCLAF1 (IntAct/BioGRID) [PMID 26496610]; BEX1 (BioGRID) [PMID 33961781]; C1orf35 (BioGRID) [PMID 33961781]; CFAP141 (BioGRID) [PMID 33961781]; CHMP4B (BioGRID) [PMID 31586073]; CHMP4C (BioGRID) [PMID 31586073]; CIT (BioGRID) [PMID 31586073]; CKAP2 (BioGRID) [PMID 33961781]; CLK2 (IntAct/BioGRID) [PMID 28514442, 33961781]; CLK3 (BioGRID) [PMID 33961781]; COL8A1 (BioGRID) [PMID 33961781]; COQ4 (BioGRID) [PMID 33961781]; CRBN (BioGRID) [PMID 26990986]; CRCP (BioGRID) [PMID 33961781]; CTCFL (BioGRID) [PMID 33961781]; CUL4B (BioGRID) [PMID 28225217]; CYREN (BioGRID) [PMID 33961781]; DDX55 (BioGRID) [PMID 33961781].
RBMXL1 interacts with DIDO1 (BioGRID) [PMID 33961781]; DNAJC22 (BioGRID) [PMID 33961781]; DPM2 (BioGRID) [PMID 33961781]; DYNLT5 (BioGRID) [PMID 33961781]; ECT2 (BioGRID) [PMID 31586073]; EHHADH (BioGRID) [PMID 33961781]; ELAVL2 (IntAct/BioGRID) [PMID 28514442, 33961781]; ESR2 (BioGRID) [PMID 29509190]; EZH1 (BioGRID) [PMID 33961781]; FAM120A (BioGRID) [PMID 33961781]; FAM81A (BioGRID) [PMID 33961781]; FANCD2 (BioGRID) [PMID 31180492]; FBP1 (BioGRID) [PMID 32041737]; FBXW11 (IntAct/BioGRID) [PMID 28514442, 33961781]; FDCSP (BioGRID) [PMID 33961781]; FDXACB1 (IntAct/BioGRID) [PMID 28514442]; FHIP1B (IntAct) [PMID 34882091]; GAGE5 (BioGRID) [PMID 33961781]; GNL2 (BioGRID) [PMID 33961781]; GNPDA2 (BioGRID) [PMID 33961781]; GRAMD4 (BioGRID) [PMID 34841685]; H2AJ (BioGRID) [PMID 33961781]; HEXIM1 (BioGRID) [PMID 29845934]; HNRNPC (BioGRID) [PMID 33961781]; HNRNPCL1 (BioGRID) [PMID 33961781].
RBMXL1 interacts with HNRNPCL2 (BioGRID) [PMID 33961781]; HNRNPUL2 (BioGRID) [PMID 33961781]; IFI27L1 (BioGRID) [PMID 33961781]; IFI6 (BioGRID) [PMID 33961781]; IL26 (BioGRID) [PMID 33961781]; ILF2 (IntAct/BioGRID) [PMID 26186194, 28514442, 33961781]; JPH3 (BioGRID) [PMID 33961781]; JUN (IntAct) [PMID 25609649]; KCNK7 (BioGRID) [PMID 33961781]; KIAA0408 (BioGRID) [PMID 33961781]; KIF14 (BioGRID) [PMID 31586073]; KIF20A (BioGRID) [PMID 31586073]; KIF23 (BioGRID) [PMID 31586073]; KIF2C (BioGRID) [PMID 33961781]; KLHL20 (BioGRID) [PMID 33961781]; KLK12 (BioGRID) [PMID 33961781]; KRTAP19-7 (BioGRID) [PMID 33961781]; LARP4B (BioGRID) [PMID 33961781]; LARP7 (BioGRID) [PMID 29845934]; LBH (BioGRID) [PMID 33961781]; LCK (IntAct/BioGRID) [PMID 31980649]; LIN28B (BioGRID) [PMID 33961781]; LINC02910 (BioGRID) [PMID 33961781]; LINC02912 (BioGRID) [PMID 33961781]; MALL (BioGRID) [PMID 33961781].
RBMXL1 interacts with MATR3 (IntAct/BioGRID) [PMID 26496610, 29511296]; MCM2 (BioGRID) [PMID 25963833]; MCM5 (BioGRID) [PMID 25963833]; MEPCE (BioGRID) [PMID 29845934]; MKI67 (IntAct/BioGRID) [PMID 26949251]; MTF1 (BioGRID) [PMID 28416769]; MTMR10 (BioGRID) [PMID 33961781]; MYC (BioGRID) [PMID 35013218]; MYCN (BioGRID) [PMID 35013218]; NCAPD3 (IntAct) [PMID 29028794]; NDC80 (BioGRID) [PMID 33961781]; NEDD1 (BioGRID) [PMID 33961781]; NEK4 (IntAct/BioGRID) [PMID 25798074]; OTX2 (BioGRID) [PMID 33961781]; PABPC5 (BioGRID) [PMID 33961781]; PAIP2B (BioGRID) [PMID 33961781]; PEA15 (BioGRID) [PMID 33961781]; PLEKHA4 (BioGRID) [PMID 31091453]; POU3F3 (BioGRID) [PMID 33961781]; PPP1CB (IntAct/BioGRID) [PMID 26496610]; PPP1CC (IntAct/BioGRID) [PMID 26496610]; PPP2R2B (IntAct) [PMID 19156129]; PRC1 (BioGRID) [PMID 31586073]; PRPF4 (BioGRID) [PMID 33961781]; PRR3 (BioGRID) [PMID 33961781].
RBMXL1 interacts with PSENEN (BioGRID) [PMID 33961781]; PTBP3 (BioGRID) [PMID 33961781]; PTP4A3 (BioGRID) [PMID 33961781]; PURG (BioGRID) [PMID 33961781]; RABIF (HPRD) [PMID 16169070]; RAD18 (BioGRID) [PMID 31076518]; RALY (BioGRID) [PMID 33961781]; RBM47 (BioGRID) [PMID 33961781]; RBMS2 (BioGRID) [PMID 33961781]; RHOA (BioGRID) [PMID 31871319]; RNF145 (BioGRID) [PMID 33961781]; RUSF1 (BioGRID) [PMID 33961781]; SAA1 (BioGRID) [PMID 33961781]; SERF2 (BioGRID) [PMID 33961781]; SFPQ (IntAct/BioGRID) [PMID 28514442, 33961781]; SH3BGRL (BioGRID) [PMID 33961781]; SLITRK2 (BioGRID) [PMID 33961781]; SNIP1 (BioGRID) [PMID 30404004]; SNRNP70 (IntAct/BioGRID) [PMID 28514442, 29802200, 33961781]; SNRPC (BioGRID) [PMID 33961781]; SOX21 (BioGRID) [PMID 33961781]; SPCS1 (BioGRID) [PMID 33961781]; SPOP (BioGRID) [PMID 32905556]; SRSF1 (BioGRID) [PMID 33961781]; SRSF11 (BioGRID) [PMID 33961781].
RBMXL1 interacts with SRSF3 (BioGRID) [PMID 33961781]; SRSF4 (BioGRID) [PMID 33961781]; SRSF6 (BioGRID) [PMID 33961781]; SRSF7 (BioGRID) [PMID 33961781]; SUMO1 (BioGRID) [PMID 33961781]; SYNCRIP (IntAct/BioGRID) [PMID 28514442, 33961781]; TAGLN (IntAct) [PMID 32774160]; TBRG4 (BioGRID) [PMID 32877691]; TCEAL7 (BioGRID) [PMID 33961781]; TMC4 (BioGRID) [PMID 33961781]; TMEM14B (BioGRID) [PMID 33961781]; TMSB4Y (BioGRID) [PMID 33961781]; TPM3 (BioGRID) [PMID 33961781]; TPX2 (BioGRID) [PMID 33961781]; TRIM24 (BioGRID) [PMID 35803934]; TRIM31 (BioGRID) [PMID 34650049]; TRIM67 (BioGRID) [PMID 36215168]; TSPAN16 (BioGRID) [PMID 33961781]; TUBA8 (BioGRID) [PMID 33961781]; UBE2O (BioGRID) [PMID 36273042]; UBE3C (BioGRID) [PMID 33961781]; UQCR11 (BioGRID) [PMID 33961781]; USP54 (BioGRID) [PMID 33961781]; VRK1 (BioGRID) [PMID 28927264]; WDR5 (BioGRID) [PMID 33022573].
RBMXL1 interacts with YBX1 (BioGRID) [PMID 33961781]; YBX2 (BioGRID) [PMID 33961781]; ZBTB44 (BioGRID) [PMID 33961781]; ZC3H11A (BioGRID) [PMID 33961781]; ZC3H18 (IntAct/BioGRID) [PMID 28514442, 29298432, 33961781]; ZNF677 (BioGRID) [PMID 33961781]; ZRANB1 (BioGRID) [PMID 35944360].